CGGBP1 (CGG triplet repeat binding protein 1)
Homo sapiens, ChEA3, GTEx co-expression library

Content: the 300 genes whose expression follows the factor's most closely across GTEx samples

Co-expressed genes (300):
HP1BP3, GABPA, ZBTB1, ICE2, MPHOSPH8, WASHC4, DCAF17, KLHL9, ZNF558, CEP120, LATS1, ZNF718, PTAR1, ANKRD49, CWC22, ATM, METTL4, ATG12, CASP8AP2, DEK, SP3, KATNB1, SLFN11, TGFBR2, NOL8,
CCDC50, ZNF148, CLK1, TAF1A, TIAL1, TRPM7, MITD1, ZNF665, MSANTD2, ZC3H7A, TBCK, PHC3, ZNF347, ZNF354B, TGOLN2, DNAJC13, STAG2, NAPA, NPHP3, ZNF234, IL6ST, ZNF512, PRP4K, USP5, DDA1,
SOS1, ZFX, ZNF397, ZNF678, TOLLIP, PIK3CA, PAK6, PAPOLA, TYW3, POLK, SRSF7, MIER1, ARF5, PRIMPOL, HPS3, ZNF559, AIDA, ZBTB26, ARPC5L, RNF126, NSD3, ZNF322, E2F5, UHRF2, GATAD1,
VPS13C, PPIL4, BTN2A3P, CSNK1G3, SNX2, OTUB1, TBC1D2B, NEK9, ATP11C, TMEM35B, KRIT1, ATP6V1F, SPTBN2, ZNF644, CTDSP2, PCNP, INVS, TCF12, KRABD4, TMX3, PAXIP1-AS2, EVC2, TTC14, PDS5A, CREB1,
ZNF354C, CYBRD1, ATRX, HNRNPH3, TECR, ZNF639, N4BP2L2, FAM111A-DT, LYSMD3, CEP135, MAP3K7, TASOR, ZNF22, PTPN12, ZNF225, SF3B1, CLIC2, PHF3, TIA1, EVI5L, PPIG, DTWD1, SMAD4, HMGN4, TRMT10B,
EEF1A1, MRPL28, ZEB1-AS1, TMEM267, TMEM243, POGLUT3, LCMT1, ZMYM1, FAM174A, MARK4, NIPBL, FAM111A, ZFAND1, ROCK1, PHIP, EIF3E, RBM12B, HRAS, TICAM2, RBMS3, WDR11, PUF60, C11orf58, TMEM63B, STXBP4,
U2SURP, SRSF1, ZNF630, INPP5B, ZNF845, GLT8D2, STX2, SMARCE1, C17orf67, COMMD6, SP100, KCNMB3, HMCES, MLST8, TNPO1, RBM39, PSMB7, RBMX, ING3, HELZ, RAD52, CEP290, CHST14, UBE2M, SACM1L,
SMAD5, SLC27A4, ERI3, LEPROT, JRKL, NUP160, CDC73, SOCS4, TPT1, PBRM1, RYK, MED17, CNTLN, FBXL3, POLR2I, DNAJB14, BCLAF1, FUBP1, ZNF12, SENP7, ZNF280D, LIN7B, ZSCAN23, METTL18, SRSF3,
ZZZ3, PKN2, CALHM2, ATG5, CEP44, CTBP2, THOC2, TRMT13, ATG4D, NRP1, SON, ZNF28, SLFN12, HCG11, WDFY1, SMARCA4, PNRC2, EPC2, TAF1, CIAPIN1, CDK13, CREBZF, FKBP7, NUFIP2, TMEM134,
KRCC1, GAS2L1, ACOT8, CLTB, MDFIC, VESTAR, IL15, GORAB, CREB3L2, MTAP, SPART, PEX16, KLF7, PEX10, TMEM218, UGDH-AS1, GOPC, PMVK, HLA-F-AS1, MANEA, SENP6, SMAD2, MAT2B, C5orf24, FNDC3B,
AHSA2P, SNRNP48, POGLUT2, UTRN, PLSCR4, PTGES2, LSM14A, ZNF514, LSM8, BIRC2, ZFP62, BTN2A1, TRIM5, PNISR, FAT4, EPS8, PROX2, SOCS5, ZC3H11A, TBL3, CELSR2, ZNF136, BAZ1B, PRKD3, ZNF385A,
PPME1, WDR5B, RPL5, GET3, ZNF572, PTGES3, ZKSCAN8, ANKRA2, PIBF1, RBM7, BNIP2, PKD2, EIF2S3, ZNF182, FPGT, POLI, WWC2, RSF1, BTBD7, STX7, BMI1, ELOB, FNDC10, TTC28, SYDE1
